# hypertension (part 2 of 2)

Organism: Mus musculus
Source: Alliance of Genome Resources disease annotations
Further genes annotated only to more specific terms: 322
Evidence codes: IEA electronic annotation; TAS traceable author statement

An artery disease characterized by chronic elevated blood pressure in the arteries.

Associated genes, continued:
- S100b: marker via orthology, IEA based on S100B (Hsa)
- Ucp1: implicated via orthology, IEA based on UCP1 (Hsa)
- Drd1 (dopamine receptor D1): implicated via orthology, IEA based on DRD1 (Hsa)
- Adamts16: implicated via orthology, IEA based on Adamts16 (Rno)
- Postn: marker via orthology, IEA based on Postn (Rno)
- Ctsc: marker via orthology, IEA based on Ctsc (Rno)
- Epor: marker via orthology, IEA based on EPOR (Hsa)
- Cyp2j6: implicated via orthology, IEA based on CYP2J2 (Hsa)
- Cyp19a1: marker via orthology, IEA based on Cyp19a1 (Rno)
- Arrb2: marker via orthology, IEA based on Arrb2 (Rno)
- Kcna3 (potassium voltage-gated channel, shaker-related subfamily, member 3): marker via orthology, IEA based on KCNA3 (Hsa)
- Havcr1: marker via orthology, IEA based on Havcr1 (Rno)
- Myo6: implicated via orthology, IEA based on Myo6 (Rno)
- Prkce: implicated via orthology, IEA based on Prkce (Rno)
- Ngfr: implicated via orthology, IEA based on Ngfr (Rno)
- Adm: marker via orthology, IEA based on ADM (Hsa), Adm (Rno)
- Mir145a: marker via orthology, IEA based on MIR145 (Hsa)
- Arnt: marker via orthology, IEA based on Arnt (Rno)
- Igfbp2 (insulin-like growth factor binding protein 2): marker via orthology, IEA based on Igfbp2 (Rno)
- Pgf: marker via orthology, IEA based on PGF (Hsa)
- Rhoa: marker via orthology, IEA based on Rhoa (Rno)
- Hsd3b4: implicated via orthology, IEA based on HSD3B1 (Hsa)
- Klk1b27: implicated via orthology, IEA based on KLK1 (Hsa) | marker via orthology, IEA based on Klk1 (Rno)
- Ppara: implicated via orthology, IEA based on Ppara (Rno)
- Edn2: implicated via orthology, IEA based on EDN2 (Hsa)
- Trh: implicated via orthology, IEA based on Trh (Rno)
- F2r: implicated via orthology, IEA based on F2r (Rno)
- Htr2a: implicated via orthology, IEA based on HTR2A (Hsa)
- Thbd (thrombomodulin): marker via orthology, IEA based on THBD (Hsa), Thbd (Rno)
- Kcnj8: implicated via orthology, IEA based on Kcnj8 (Rno)
- Ptprd: implicated via orthology, IEA based on PTPRD (Hsa)
- F7: implicated via orthology, IEA based on F7 (Hsa) | marker via orthology, IEA based on F7 (Hsa), F7 (Rno)
- Mir214: marker via orthology, IEA based on MIR214 (Hsa)
- Bdkrb1: implicated via orthology, IEA based on BDKRB1 (Hsa), Bdkrb1 (Rno) | marker via orthology, IEA based on Bdkrb1 (Rno)
- Xrcc1: implicated via orthology, IEA based on XRCC1 (Hsa)
- Nfe2l2 (nuclear factor, erythroid derived 2, like 2): marker via orthology, IEA based on Nfe2l2 (Rno)
- Fads1: marker via orthology, IEA based on Fads1 (Rno)
- Add1: implicated via orthology, IEA based on ADD1 (Hsa), Add1 (Rno)
- Cdkn2b: marker via orthology, IEA based on CDKN2A (Hsa)
- Apoe: marker via orthology, IEA based on Apoe (Rno)
- Cyp2c39: implicated via orthology, IEA based on CYP2C9 (Hsa)
- Klk1b4: implicated via orthology, IEA based on KLK1 (Hsa) | marker via orthology, IEA based on Klk1 (Rno)
- Ece1: implicated via orthology, IEA based on ECE1 (Hsa), Ece1 (Rno) | marker via orthology, IEA based on Ece1 (Rno)
- Rasgrp3: implicated via orthology, IEA based on RASGRP3 (Hsa)
- Kcnq1: implicated via orthology, IEA based on Kcnq1 (Rno)
- H2ax: implicated via orthology, IEA based on H2ax (Rno)
- Bcl2: marker via orthology, IEA based on Bcl2 (Rno)
- Rbfox2: marker via orthology, IEA based on Rbfox2 (Rno)
- Klk1b16: implicated via orthology, IEA based on KLK1 (Hsa) | marker via orthology, IEA based on Klk1 (Rno)
- Hmox1: implicated via orthology, IEA based on HMOX1 (Hsa), Hmox1 (Rno); IEA based on HMOX1 (Hsa) | marker via orthology, IEA based on Hmox1 (Rno)
- Eno1 (enolase 1, alpha non-neuron): marker via orthology, IEA based on Eno1 (Rno)
- Bche: marker via orthology, IEA based on BCHE (Hsa)
- Fto: implicated via orthology, IEA based on FTO (Hsa)
- Vhl: implicated via orthology, IEA based on VHL (Hsa)
- Eno2: marker via orthology, IEA based on ENO2 (Hsa)
- Cybb: marker via orthology, IEA based on Cybb (Rno)
- Fn1: implicated via orthology, IEA based on Fn1 (Rno)
- Oxt: implicated via orthology, IEA based on Oxt (Rno)
- Pth: marker via orthology, IEA based on PTH (Hsa)
- Glp1r: implicated via orthology, IEA based on Glp1r (Rno)
- Ednra: marker via orthology, IEA based on Ednra (Rno) | implicated via orthology, IEA based on EDNRA (Hsa), Ednra (Rno)
- Nfkbia: marker via orthology, IEA based on Nfkbia (Rno)
- Lgals3: marker via orthology, IEA based on Lgals3 (Rno)
- Hsd3b1: implicated via orthology, IEA based on HSD3B1 (Hsa) | marker via orthology, IEA based on Hsd3b1 (Rno)
- Mapk8: implicated via orthology, IEA based on Mapk8 (Rno)
- Gsk3b: marker via orthology, IEA based on Gsk3b (Rno)
- Fos: marker via orthology, IEA based on Fos (Rno)
- Hspd1: marker via orthology, IEA based on Hspd1 (Rno)
- Ddah1: implicated via orthology, IEA based on DDAH1 (Hsa)
- Chi3l1: marker via orthology, IEA based on Chi3l1 (Rno)
- Adipoq: marker via orthology, IEA based on ADIPOQ (Hsa)
- Fah: marker via orthology, IEA based on Fah (Rno)
- Klk1b9: implicated via orthology, IEA based on KLK1 (Hsa); IEA based on KLK1 (Hsa), Klk1b3 (Rno) | marker via orthology, IEA based on Klk1 (Rno)
- Tnfrsf11b: marker via orthology, IEA based on TNFRSF11B (Hsa)
- Rnpep: implicated via orthology, IEA based on Rnpep (Rno)
- Plekha7: implicated via orthology, IEA based on Plekha7 (Rno)
- Hdac8: marker via orthology, IEA based on Hdac8 (Rno)
- Cnr1: implicated via orthology, IEA based on Cnr1 (Rno)
- Kynu: implicated via orthology, IEA based on Kynu (Rno)
- Kcnn4: implicated via orthology, IEA based on Kcnn4 (Rno) | marker via orthology, IEA based on KCNN4 (Hsa)
- Hsd3b5: implicated via orthology, IEA based on HSD3B1 (Hsa)
- Hgf: implicated via orthology, IEA based on HGF (Hsa)
- Cldn16: implicated via orthology, IEA based on Cldn16 (Rno)
- Il17a: marker via orthology, IEA based on IL17A (Hsa)
- Hif1a: marker via orthology, IEA based on HIF1A (Hsa), Hif1a (Rno)
- Egfr: marker via orthology, IEA based on Egfr (Rno)
- Trf: marker via orthology, IEA based on TF (Hsa)
- Ucp2: implicated via orthology, IEA based on UCP2 (Hsa), Ucp2 (Rno)
- Aldh2: implicated via orthology, IEA based on ALDH2 (Hsa)
- Sgk1: implicated via orthology, IEA based on SGK1 (Hsa)
- Myh7: marker via orthology, IEA based on Myh7 (Rno)
- Kdr: marker via orthology, IEA based on Kdr (Rno) | implicated via orthology, IEA based on KDR (Hsa)
- Uts2r: implicated via orthology, IEA based on Uts2r (Rno)
- Edn1: implicated via orthology, IEA based on EDN1 (Hsa) | marker via orthology, IEA based on EDN1 (Hsa), Edn1 (Rno)
- Ptprj (protein tyrosine phosphatase receptor type J): implicated via orthology, IEA based on Ptprj (Rno)
- Adrb1: implicated via orthology, IEA based on ADRB1 (Hsa) | marker via orthology, IEA based on Adrb1 (Rno)
- Klk1b21: implicated via orthology, IEA based on KLK1 (Hsa); IEA based on KLK1 (Hsa), Klk1b3 (Rno) | marker via orthology, IEA based on Klk1 (Rno)
- Ramp2: implicated via orthology, IEA based on RAMP2 (Hsa) | marker via orthology, IEA based on RAMP2 (Hsa), Ramp2 (Rno)
- Nherf2: marker via orthology, IEA based on Nherf2 (Rno)
- Npr1: implicated via orthology, IEA based on Npr1 (Rno)
- Fbn1: marker via orthology, IEA based on Fbn1 (Rno)
- Nos2: marker via orthology, IEA based on Nos2 (Rno)
- Egln1: implicated via orthology, IEA based on Egln1 (Rno)
- Tnf: marker via orthology, IEA based on Tnf (Rno) | implicated via orthology, IEA based on TNF (Hsa), Tnf (Rno)
- Gpx3: implicated via orthology, IEA based on GPX3 (Hsa) | marker via orthology, IEA based on GPX3 (Hsa), Gpx3 (Rno)
- Lipe: implicated via orthology, IEA based on LIPE (Hsa)
- Npy: implicated via orthology, IEA based on NPY (Hsa), Npy (Rno) | marker via orthology, IEA based on Npy (Rno)
- Gata5: implicated via orthology, IEA based on GATA5 (Hsa)
- F3: marker via orthology, IEA based on F3 (Rno)
- Gon4l: implicated via orthology, IEA based on YY1AP1 (Hsa)
- Ywhaz: marker via orthology, IEA based on Ywhaz (Rno)
- Hsd17b4: marker via orthology, IEA based on Hsd17b4 (Rno)
- Ren2: marker via orthology, IEA based on Ren (Rno) | implicated via orthology, IEA based on REN (Hsa), Ren (Rno)
- Pkm: marker via orthology, IEA based on Pkm (Rno)
- Prkcd: implicated via orthology, IEA based on Prkcd (Rno) | marker via orthology, IEA based on PRKCD (Hsa), Prkcd (Rno)
- Atp5f1a: marker via orthology, IEA based on Atp5f1a (Rno)
- Abat: implicated via orthology, IEA based on Abat (Rno)
- Pdgfra: marker via orthology, IEA based on Pdgfra (Rno)
- Casp9: marker via orthology, IEA based on Casp9 (Rno)
- Nqo1: implicated via orthology, IEA based on NQO1 (Hsa); IEA based on Nqo1 (Rno)
- Arhgdia: marker via orthology, IEA based on Arhgdia (Rno)
- Aqp1: marker via orthology, IEA based on Aqp1 (Rno)
- Sh2b3: implicated via orthology, IEA based on Sh2b3 (Rno)
- Rgs2: marker via orthology, IEA based on Rgs2 (Rno)
- Agtr1a: marker via orthology, IEA based on Agtr1a (Rno) | implicated via orthology, IEA based on AGTR1 (Hsa), Agtr1a (Rno); IEA based on AGTR1 (Hsa)
- Arg2: implicated via orthology, IEA based on Arg2 (Rno)
- Lipg: implicated via orthology, IEA based on Lipg (Rno)
- Ccl28: marker via orthology, IEA based on Ccl28 (Rno)
- Egfbp2: implicated via orthology, IEA based on KLK1 (Hsa) | marker via orthology, IEA based on Klk1 (Rno)
- Map1lc3a: marker via orthology, IEA based on Map1lc3a (Rno)
- Ptgr1: marker via orthology, IEA based on Ptgr1 (Rno)
- Prkg1: marker via orthology, IEA based on Prkg1 (Rno)
- Slc4a4: marker via orthology, IEA based on Slc4a4 (Rno)
- Clcnkb: implicated via orthology, IEA based on CLCNKB (Hsa)
- Chst12: marker via orthology, IEA based on Chst12 (Rno)
- Ogg1: implicated via orthology, IEA based on OGG1 (Hsa)
- Srf: implicated via orthology, IEA based on Srf (Rno)
- Gnas: implicated via orthology, IEA based on GNAS (Hsa)
- Avpr1a (arginine vasopressin receptor 1A): marker via orthology, IEA based on Avpr1a (Rno) | implicated via orthology, IEA based on AVPR1A (Hsa)
- Cav1: marker via orthology, IEA based on Cav1 (Rno)
- Cyp4a10 (cytochrome P450, family 4, subfamily a, polypeptide 10): marker via orthology, IEA based on Cyp4a1 (Rno) | implicated via orthology, IEA based on CYP4A11 (Hsa)
- Atf2 (activating transcription factor 2): implicated via orthology, IEA based on Atf2 (Rno)
- Igf1r: marker via orthology, IEA based on Igf1r (Rno)
- Add2: implicated via orthology, IEA based on ADD2 (Hsa), Add2 (Rno)
- Cdkn2a (cyclin dependent kinase inhibitor 2A): marker via orthology, IEA based on CDKN2A (Hsa), Cdkn2a (Rno)
- Ncf2: marker via orthology, IEA based on Ncf2 (Rno)
- Glcci1: implicated via orthology, IEA based on GLCCI1 (Hsa)
- Comt: implicated via orthology, IEA based on COMT (Hsa); IEA based on Comt (Rno)
- Gnai3: marker via orthology, IEA based on Gnai3 (Rno)
- Crp (C-reactive protein, pentraxin-related): implicated via orthology, IEA based on CRP (Hsa) | marker via orthology, IEA based on CRP (Hsa), Crp (Rno)
- Cyp2j12: implicated via orthology, IEA based on CYP2J2 (Hsa)
- Agtrap: marker via orthology, IEA based on Agtrap (Rno)
- Rnls: implicated via orthology, IEA based on RNLS (Hsa)
- Adra2a: marker via orthology, IEA based on Adra2a (Rno) | implicated via orthology, IEA based on ADRA2A (Hsa)
- Grk5: marker via orthology, IEA based on Grk5 (Rno)
- Gstm1: marker via orthology, IEA based on Gstm1 (Rno) | implicated via orthology, IEA based on GSTM1 (Hsa)
- Mas1: implicated via orthology, IEA based on Mas1 (Rno)
- Il1b: implicated via orthology, IEA based on Il1b (Rno) | marker via orthology, IEA based on IL1B (Hsa), Il1b (Rno)
- Ugcg: marker via orthology, IEA based on Ugcg (Rno)
- Ager: marker via orthology, IEA based on Ager (Rno)
- Adrb2: implicated via orthology, IEA based on ADRB2 (Hsa) | marker via orthology, IEA based on Adrb2 (Rno)
- Sod2: implicated via orthology, IEA based on SOD2 (Hsa), Sod2 (Rno)
- Sod3: implicated via orthology, IEA based on Sod3 (Rno)
- Abcc9 (ATP-binding cassette, sub-family C member 9): marker via orthology, IEA based on Abcc9 (Rno)
- Inppl1: implicated via orthology, IEA based on INPPL1 (Hsa)
- Kcnj11: marker via orthology, IEA based on Kcnj11 (Rno)
- Icam1: marker via orthology, IEA based on ICAM1 (Hsa)
- Gabbr1: marker via orthology, IEA based on Gabbr1 (Rno)
- Dio2: implicated via orthology, IEA based on DIO2 (Hsa)
- Pnmt: implicated via orthology, IEA based on PNMT (Hsa) | marker via orthology, IEA based on Pnmt (Rno)
- Gja1: marker via orthology, IEA based on Gja1 (Rno)
- Fabp1: marker via orthology, IEA based on FABP1 (Hsa)
- Jun (Jun proto-oncogene, AP-1 transcription factor subunit): implicated via orthology, IEA based on Jun (Rno)
- Kcnab1: marker via orthology, IEA based on Kcnab1 (Rno)
- Ephx2: implicated via orthology, IEA based on EPHX2 (Hsa); IEA based on Ephx2 (Rno)
- Cyp2j9: implicated via orthology, IEA based on CYP2J2 (Hsa)
- Nox4: marker via orthology, IEA based on Nox4 (Rno)
- Mme: implicated via orthology, IEA based on Mme (Rno)
- Olr1: marker via orthology, IEA based on Olr1 (Rno)
- Ikbkb: marker via orthology, IEA based on Ikbkb (Rno)
- Vwf: marker via orthology, IEA based on Vwf (Rno)
- Rbp4: marker via orthology, IEA based on RBP4 (Hsa); IEA based on Rbp4 (Rno)
- Pappa: marker via orthology, IEA based on PAPPA (Hsa)
- Mmp1b (matrix metallopeptidase 1b (interstitial collagenase)): implicated via orthology, IEA based on MMP1 (Hsa)
- Abcc8: implicated via orthology, IEA based on ABCC8 (Hsa)
- Nppc: marker via orthology, IEA based on NPPC (Hsa) | implicated via orthology, IEA based on NPPC (Hsa)
- Lrp2: implicated via orthology, IEA based on Lrp2 (Rno)
- Ngf: marker via orthology, IEA based on Ngf (Rno)
- Cd82: marker via orthology, IEA based on Cd82 (Rno)
- Cyp2c38: implicated via orthology, IEA based on CYP2C9 (Hsa)
- Cast: marker via orthology, IEA based on Cast (Rno)
- Agtr1b: implicated via orthology, IEA based on AGTR1 (Hsa) | marker via orthology, IEA based on Agtr1b (Rno)
- Gstm6: implicated via orthology, IEA based on GSTM1 (Hsa)
- Ahrr: marker via orthology, IEA based on Ahrr (Rno)
- Ptprc: marker via orthology, IEA based on Ptprc (Rno)
- Nos1: marker via orthology, IEA based on Nos1 (Rno)
- Grk3: marker via orthology, IEA based on Grk3 (Rno)
- Cyp11b1: implicated via orthology, IEA based on CYP11B2 (Hsa), Cyp11b1 (Rno) | marker via orthology, IEA based on Cyp11b1 (Rno)
- Timp1: marker via orthology, IEA based on TIMP1 (Hsa), Timp1 (Rno)
- Il6ra: marker via orthology, IEA based on IL6R (Hsa)
- Ptk2: implicated via orthology, IEA based on Ptk2 (Rno)
- Mttp (microsomal triglyceride transfer protein): implicated via orthology, IEA based on MTTP (Hsa)
- Avp: marker via orthology, IEA based on Avp (Rno)
- Npy1r: implicated via orthology, IEA based on Npy1r (Rno)
- Entpd2: marker via orthology, IEA based on Entpd2 (Rno)
- Kl: implicated via orthology, IEA based on Kl (Rno)
- Klk1b24: implicated via orthology, IEA based on KLK1 (Hsa); IEA based on KLK1 (Hsa), Klk1b3 (Rno) | marker via orthology, IEA based on Klk1 (Rno)
- Serpina1c: marker via orthology, IEA based on SERPINA1 (Hsa)
- Cyp4a29: implicated via orthology, IEA based on CYP4A11 (Hsa)
- Gal: marker via orthology, IEA based on Gal (Rno)
- Gstt1: implicated via orthology, IEA based on GSTT1 (Hsa)
- Cyp2j13 (cytochrome P450, family 2, subfamily j, polypeptide 13): implicated via orthology, IEA based on CYP2J2 (Hsa)
- Serpine1: marker via orthology, IEA based on SERPINE1 (Hsa), Serpine1 (Rno) | implicated via orthology, IEA based on Serpine1 (Rno)
- Add3: implicated via orthology, IEA based on Add3 (Rno)
- Il1rn: implicated via orthology, IEA based on Il1rn (Rno); IEA based on IL1RN (Hsa)
- Wnk4: implicated via orthology, IEA based on WNK4 (Hsa), Wnk4 (Rno)
- Sqstm1: marker via orthology, IEA based on Sqstm1 (Rno)
- Avpr2: implicated via orthology, IEA based on Avpr2 (Rno)
- Dusp1: marker via orthology, IEA based on Dusp1 (Rno)
- Cat: marker via orthology, IEA based on Cat (Rno)
- Ccne1 (cyclin E1): marker via orthology, IEA based on Ccne1 (Rno)
- Serpinf2: marker via orthology, IEA based on SERPINF2 (Hsa)
- Hrh3: implicated via orthology, IEA based on Hrh3 (Rno)
- Hsd3b8: implicated via orthology, IEA based on HSD3B1 (Hsa)
- Nr2f2: implicated via orthology, IEA based on Nr2f2 (Rno)
- Serpine2: marker via orthology, IEA based on Serpine2 (Rno)
- Il6st: marker via orthology, IEA based on IL6ST (Hsa)
- Capn9: marker via orthology, IEA based on Capn9 (Rno)
- Ucp3: marker via orthology, IEA based on Ucp3 (Rno)
- Klkb1: marker via orthology, IEA based on KLKB1 (Hsa)
- Clock: marker via orthology, IEA based on Clock (Rno)
- Capn6: marker via orthology, IEA based on Capn6 (Rno)
- Klk1b1: marker via orthology, IEA based on Klk1 (Rno) | implicated via orthology, IEA based on KLK1 (Hsa), Klk1b3 (Rno); IEA based on KLK1 (Hsa)
- Atp1a2: implicated via orthology, IEA based on ATP1A2 (Hsa) | marker via orthology, IEA based on Atp1a2 (Rno)
- Grk2: marker via orthology, IEA based on Grk2 (Rno)
- Mfn2: marker via orthology, IEA based on Mfn2 (Rno)
- Angpt1: marker via orthology, IEA based on ANGPT1 (Hsa)
- Hsd3b2: implicated via orthology, IEA based on HSD3B1 (Hsa) | marker via orthology, IEA based on Hsd3b2 (Rno)
- Itgav: marker via orthology, IEA based on Itgav (Rno)
- Ptgds: marker via orthology, IEA based on PTGDS (Hsa)

Identifier: DOID:10763
Synonyms: high blood pressure; high blood pressures; HTN; hyperpiesia; vascular hypertensive disorder
Parent terms: is a artery disease
Child terms with annotated genes: hypertension and brachydactyly syndrome (1); malignant hypertension (4); essential hypertension (46); secondary hypertension (79); hypertensive retinopathy (1); pulmonary hypertension (273); Pregnancy-Induced Hypertension (170)
